GO0008286 insulin receptor signaling pathway
Rattus norvegicus, miEAA, miRWalk GO mature

microRNAs (1):
rno-miR-144-3p
